replicative lifespan: decreased (curcumin)
Saccharomyces cerevisiae S288C, Saccharomyces Genome Database phenotype annotations

Parent terms: is a replicative lifespan: decreased

Genes whose perturbation gives this phenotype (2):
- RAD52 (recombinase RAD52): null, classical genetics, curcumin reduced reproductive potential, as opposed to wt cells where reproductive potential was inc PMID:31659616
- SOD1 (superoxide dismutase SOD1): null, classical genetics, curcumin reduced reproductive potential, as opposed to wt cells where reproductive potential was inc PMID:31659616
